# syntrophin complex

Organism: Homo sapiens
Source: Gene Ontology annotations
Aspect: cellular component
Evidence codes: IEA electronic annotation; TAS traceable author statement

A protein complex that includes alpha-, beta1-, beta2-syntrophins and syntrophin-like proteins; the syntrophin complex binds to the second half of the carboxy-terminal domain of dystrophin; also associates with neuronal nitric oxide synthase.

Genes annotated directly (4):
- DMD (dystrophin): part of, TAS PMID:21164104
- SNTA1 (syntrophin alpha 1): part of, TAS PMID:21164104
- SNTG1 (syntrophin gamma 1): part of, TAS PMID:10747910; IEA
- SNTG2 (syntrophin gamma 2): part of, TAS PMID:10747910; IEA

Identifier: GO:0016013
Parent terms: is a plasma membrane protein complex; part of dystrophin-associated glycoprotein complex
